SMC loading complex
Homo sapiens, Enrichr library Jensen COMPARTMENTS

Set type: proteins located in a subcellular compartment
Resource: http://compartments.jensenlab.org/

Genes (99):
- ACTL6A (actin like 6A)
- AHCTF1 (AT-hook containing transcription factor 1)
- ATAD2 (ATPase family AAA domain containing 2)
- ATM (ATM serine/threonine kinase)
- ATR (ATR checkpoint kinase)
- ATRIP (ATR interacting protein)
- BRCA1 (BRCA1 DNA repair associated)
- BRCA2 (BRCA2 DNA repair associated)
- BRIP1 (BRCA1 interacting DNA helicase 1)
- BRMS1 (BRMS1 transcriptional repressor and anoikis regulator)
- BRMS1L (BRMS1 like transcriptional repressor)
- CBX3 (chromobox 3)
- CCAR1 (cell division cycle and apoptosis regulator 1)
- CDC45 (cell division cycle 45)
- CDC6 (cell division cycle 6)
- CDC7 (cell division cycle 7)
- CDCA5 (cell division cycle associated 5)
- CDK1 (cyclin dependent kinase 1)
- CDK2 (cyclin dependent kinase 2)
- CDT1 (chromatin licensing and DNA replication factor 1)
- CHEK1 (checkpoint kinase 1)
- CHEK2 (checkpoint kinase 2)
- CHKB (choline kinase beta)
- CHM (CHM Rab escort protein)
- CHML (CHM like Rab escort protein)
- CTCF (CCCTC-binding factor)
- CTCFL (CCCTC-binding factor like)
- DBF4 (DBF4-CDC7 kinase regulatory subunit)
- DCLRE1A (DNA cross-link repair 1A)
- DDB1 (damage specific DNA binding protein 1)
- DDX11 (DEAD/H-box helicase 11)
- DNMT1 (DNA methyltransferase 1)
- DTL (denticleless E3 ubiquitin protein ligase adapter)
- E2F5 (E2F transcription factor 5)
- ELP1 (elongator acetyltransferase complex subunit 1)
- ESCO1 (establishment of sister chromatid cohesion N-acetyltransferase 1)
- ESCO2 (establishment of sister chromatid cohesion N-acetyltransferase 2)
- FAAP20 (FA core complex associated protein 20)
- FAAP24 (FA core complex associated protein 24)
- FANCA (FA complementation group A)
- FANCC (FA complementation group C)
- FANCD2 (FA complementation group D2)
- FANCI (FA complementation group I)
- FANCM (FA complementation group M)
- FBXO5 (F-box protein 5)
- FEM1B (fem-1 homolog B)
- GINS4 (GINS complex subunit 4)
- GMNN (geminin DNA replication inhibitor)
- H2AX (H2A.X variant histone)
- HSA-MIR-31-5P
- KAT7 (lysine acetyltransferase 7)
- LRIF1 (ligand dependent nuclear receptor interacting factor 1)
- MAU2 (MAU2 sister chromatid cohesion factor)
- MCM10 (minichromosome maintenance 10 replication initiation factor)
- MCM2 (minichromosome maintenance complex component 2)
- MCM3 (minichromosome maintenance complex component 3)
- MCM4 (minichromosome maintenance complex component 4)
- MCM5 (minichromosome maintenance complex component 5)
- MCM6 (minichromosome maintenance complex component 6)
- MCM7 (minichromosome maintenance complex component 7)
- MDC1 (mediator of DNA damage checkpoint 1)
- MORF4L1 (mortality factor 4 like 1)
- MRE11 (MRE11 double strand break repair nuclease)
- MRNIP (MRN complex interacting protein)
- NCOA2 (nuclear receptor coactivator 2)
- NEK1 (NIMA related kinase 1)
- NIPBL (NIPBL cohesin loading factor)
- NSMCE2 (NSE2 SUMO ligase component of SMC5/6 complex)
- ORC1 (origin recognition complex subunit 1)
- ORC6 (origin recognition complex subunit 6)
- PALB2 (partner and localizer of BRCA2)
- PDS5A (PDS5 cohesin associated factor A)
- PLK1 (polo like kinase 1)
- RAD18 (RAD18 E3 ubiquitin protein ligase)
- RAD21 (RAD21 cohesin complex component)
- RAD21L1 (RAD21 cohesin complex component like 1)
- RAD51 (RAD51 recombinase)
- RAD51C (RAD51 paralog C)
- RAD9A (RAD9 checkpoint clamp component A)
- RBL1 (RB transcriptional corepressor like 1)
- RFC3 (replication factor C subunit 3)
- RNF168 (ring finger protein 168)
- RUVBL1 (RuvB like AAA ATPase 1)
- SLX4 (SLX4 structure-specific endonuclease subunit)
- SMC1A (structural maintenance of chromosomes 1A)
- SMC1B (structural maintenance of chromosomes 1B)
- SMC3 (structural maintenance of chromosomes 3)
- SMC5 (structural maintenance of chromosomes 5)
- SMCHD1 (structural maintenance of chromosomes flexible hinge domain containing 1)
- STAG1 (STAG1 cohesin complex component)
- STAG3 (STAG3 cohesin complex component)
- TIPIN (TIMELESS interacting protein)
- TOPBP1 (DNA topoisomerase II binding protein 1)
- TP53BP1 (tumor protein p53 binding protein 1)
- WAPL (WAPL cohesin release factor)
- WDHD1 (WD repeat and HMG-box DNA binding protein 1)
- WEE1 (WEE1 G2 checkpoint kinase)
- XRCC2 (X-ray repair cross complementing 2)
- XRCC3 (X-ray repair cross complementing 3)
